Organism: Homo sapiens
Source: Harmonizome dataset HMDB Metabolites of Enzymes
Set type: metabolite
Association: protein-metabolite associations by manual literature curation
Measurement: association by literature curation

Genes (34):
APOA1, APOA4, APOA5, APOB, APOC3, APOE, CD36, CEL, CES1, CETP, CPT1A, CPT1B, CPT2, DGAT1, DGAT2, LIPA, LIPC, LIPE, LIPF, LIPG, LPL, MGLL, MOGAT1, MOGAT2, MOGAT3,
MTTP, P4HB, PLB1, PNLIP, PNLIPRP1, PNLIPRP2, PNPLA3, PNPLA4, SLC27A1

Set: TG(20:4(5Z,8Z,11Z,14Z)/20:2n6/20:4(5Z,8Z,11Z,14Z))
Link: http://www.hmdb.ca/metabolites/HMDB54199
